primary open angle glaucoma
Homo sapiens, Harmonizome dataset GWASdb SNP-Phenotype Associations

OMIM mapping confirmed by DO. [SN]. (Human Disease Ontology, DOID_1070)

Link: http://jjwanglab.org/gwasdb/gwasdb2/gwasdb2/go_trait/HP:0012108
Set type: phenotype
Association: gene-phenotype associations by manual GWAS curation
Measurement: genetic association by data aggregation from genome-wide association and other genetic association studies

Genes (65):
- PTGER3 (prostaglandin E receptor 3)
- CDKN2B-AS1 (CDKN2B and CDKN2A antisense cis and trans regulatory RNA 1)
- CDKN2B (cyclin dependent kinase inhibitor 2B)
- NEDD9 (neural precursor cell expressed, developmentally down-regulated 9)
- PLEKHA7 (pleckstrin homology domain containing A7)
- COL11A1 (collagen type XI alpha 1 chain)
- CAV2 (caveolin 2)
- DCLK1 (doublecortin like kinase 1)
- CHEK2 (checkpoint kinase 2)
- BCAS3 (BCAS3 microtubule associated cell migration factor)
- ADAMTS16 (ADAM metallopeptidase with thrombospondin type 1 motif 16)
- RERE (arginine-glutamic acid dipeptide repeats)
- LOXL1 (lysyl oxidase like 1)
- SDR9C7 (short chain dehydrogenase/reductase family 9C member 7)
- TXNRD2 (thioredoxin reductase 2)
- ARID3A (AT-rich interaction domain 3A)
- CADPS (calcium dependent secretion activator)
- PRKCH (protein kinase C eta)
- ZNF827 (zinc finger protein 827)
- ITPKB (inositol-trisphosphate 3-kinase B)
- TNKS (tankyrase)
- LOC643339 (uncharacterized LOC643339)
- SIX6 (SIX homeobox 6)
- PTPRD (protein tyrosine phosphatase receptor type D)
- PPARGC1A (PPARG coactivator 1 alpha)
- CDH2 (cadherin 2)
- PDE4D (phosphodiesterase 4D)
- RGS6 (regulator of G protein signaling 6)
- PLB1 (phospholipase B1)
- CPB1 (carboxypeptidase B1)
- UBR7 (ubiquitin protein ligase E3 component n-recognin 7)
- ANKRD44 (ankyrin repeat domain 44)
- MLLT3 (MLLT3 super elongation complex subunit)
- SLC6A5 (solute carrier family 6 member 5)
- FOCAD (focadhesin)
- RCAN2 (regulator of calcineurin 2)
- WDR82 (WD repeat domain 82)
- CDKN2A (cyclin dependent kinase inhibitor 2A)
- TAF15 (TATA-box binding protein associated factor 15)
- FAM169BP (family with sequence similarity 169 member B, pseudogene)
- DSTYK (dual serine/threonine and tyrosine protein kinase)
- RPSAP52 (ribosomal protein SA pseudogene 52)
- PPFIBP2 (PPFIB scaffold protein 2)
- NPAS3 (neuronal PAS domain protein 3)
- SRBD1 (S1 RNA binding domain 1)
- PARD3B (par-3 family cell polarity regulator beta)
- MTAP (methylthioadenosine phosphorylase)
- ZDHHC2 (zDHHC palmitoyltransferase 2)
- MAML2 (mastermind like transcriptional coactivator 2)
- SOD2 (superoxide dismutase 2)
- BABAM2 (BRISC and BRCA1 A complex member 2)
- NWD2 (NACHT and WD repeat domain containing 2)
- TMTC2 (transmembrane O-mannosyltransferase targeting cadherins 2)
- CDH13 (cadherin 13)
- LOC729911
- BBS9 (Bardet-Biedl syndrome 9)
- HS6ST3 (heparan sulfate 6-O-sulfotransferase 3)
- PXDNL (peroxidasin like)
- CSMD1 (CUB and Sushi multiple domains 1)
- MARCHF1 (membrane associated ring-CH-type finger 1)
- ZSWIM3 (zinc finger SWIM-type containing 3)
- DNTTIP1 (deoxynucleotidyltransferase terminal interacting protein 1)
- GFAP (glial fibrillary acidic protein)
- AP1S3 (adaptor related protein complex 1 subunit sigma 3)
- NTRK2 (neurotrophic receptor tyrosine kinase 2)
